# negative regulation of cellular response to vascular endothelial growth factor stimulus

Organism: Rattus norvegicus
Source: Gene Ontology annotations
Aspect: biological process
Evidence codes: IEA electronic annotation; ISO sequence orthology

Any process that stops, prevents or reduces the frequency, rate or extent of cellular response to vascular endothelial growth factor stimulus.

Genes annotated directly (2):
- Adamts12 (ADAM metallopeptidase with thrombospondin type 1 motif, 12): involved in, IEA; ISO
- Atp2b4 (ATPase plasma membrane Ca2+ transporting 4): involved in, IEA; ISO

Further genes annotated to more specific terms (19):
- Sema6a (semaphorin 6A)
- Il12a (interleukin 12A)
- Hrgl1 (histidine-rich glycoprotein like 1)
- Dab2ip (DAB2 interacting protein)
- Pik3cb (phosphatidylinositol-4,5-bisphosphate 3-kinase, catalytic subunit beta)
- Cadm4 (cell adhesion molecule 4)
- Dcn (decorin)
- Emilin1 (elastin microfibril interfacer 1)
- Mir322-2 (microRNA mir-322-2)
- Hrg (histidine-rich glycoprotein)
- Mir16-2 (microRNA 16-2)
- Il12b (interleukin 12B)
- Nr2f2 (nuclear receptor subfamily 2, group F, member 2)
- Mir322 (microRNA 322)
- Adgra2 (adhesion G protein-coupled receptor A2)
- Angpt1 (angiopoietin 1)
- Mir199a2 (microRNA 199a-2)
- Spry2 (sprouty RTK signaling antagonist 2)
- Mir342 (microRNA 342)

Identifier: GO:1902548
Synonyms: down regulation of cellular response to vascular endothelial growth factor; down regulation of cellular response to vascular endothelial growth factor stimulus; down regulation of cellular response to VEGF; down-regulation of cellular response to vascular endothelial growth factor; down-regulation of cellular response to vascular endothelial growth factor stimulus; down-regulation of cellular response to VEGF
Parent terms: is a negative regulation of cellular response to growth factor stimulus; is a regulation of cellular response to vascular endothelial growth factor stimulus
Regulates: negatively regulates cellular response to vascular endothelial growth factor stimulus
Child terms with annotated genes: negative regulation of vascular endothelial growth factor signaling pathway (19)
